# NFIC ECC1 HG19

Organism: Homo sapiens
Source: ChEA3, ENCODE ChIP-seq library
Content: genes bound by the factor in one ENCODE ChIP-seq experiment

Putative targets (580):
ABCA15P ABCA17P ABCE1 ABHD13 ABHD8 ACAA2 ACAT1 ACBD5 ACCS ACOT9 ACSF2 ADAMTS1 ADAT1 ADAT3 ADGRE5 ADGRF1 ADHFE1 ADIPOR2 AGFG1 AGK AGR2 ALDH3B1 ALDH4A1 ALG10B AMBP
AMD1 ANAPC10 ANKRD1 ANKRD2 ANKRD22 ANXA11 ANXA6 AP3M2 APLN APOBEC3B AQR ARFIP1 ARHGAP24 ARHGEF17 ARHGEF19 ARHGEF2 ARL6IP5 ARRDC2 ARSD ASB6 ATAD2 ATF6 ATN1 ATP2B4 ATP6V0A2
ATP6V0E1 AURKAIP1 AZI2 B3GAT3 BCAR1 BCL2L1 BCL9 BDH2 BIVM BLOC1S6 BRWD1 BTBD1 BYSL C2CD3 C2CD4A CALD1 CALM2 CALR3 CAND1 CAPS CASTOR1 CBR1 CCDC134 CCDC33 CCN2
CCN3 CCNT2 CCSER1 CCT3 CDC123 CDC40 CDC42EP3 CDC73 CDCA7L CDKL2 CDKN1C CDON CENPL CEP135 CGGBP1 CGN CHAC1 CHAMP1 CHMP4C CIB4 CILP CITED2 CKAP2L CLDN16 CLDN4
CLIC3 CLK2 CLTC CNKSR3 CNTLN COL28A1 COQ8B CP CPE CPEB3 CR2 CREBL2 CRLF3 CRLS1 CSRNP1 CTSA CUEDC1 CYFIP1 CYP17A1 CYP39A1 CYP4F12 CYP4V2 DAP DARS2 DCAF8
DDX59 DIAPH3 DICER1-AS1 DISP1 DLG2 DLG4 DLGAP1-AS1 DNAJC11 DNAJC22 DNMT3A DOCK5 DOK7 DR1 DRG1 DRG2 DSCC1 DSTYK DUS4L E2F2 E2F7 EDN1 EDN2 EFCAB14 EIF1 EIF3D
EIF4EBP3 ENOX2 ENTPD8 EPCAM EPHA2 EPHB6 EPN1 EPN3 ERMAP ETFDH ETV5 EXOC2 EXTL2 FAF1 FAM133B FAM43A FANCC FANCE FBXO46 FCHO2 FDPS FIGN FNBP1L FNTA FOLH1
FOXRED2 FRS2 G0S2 GADD45B GATAD2B GBA1 GCFC2 GDPD3 GGT1 GGT6 GLIS3-AS1 GLOD4 GOT2 GPBP1L1 GPR180 GPX4 GTF3C3 GTPBP4 GUSB H2AX HCFC2 HERC5 HES1 HES4 HMOX2
HOMER2 HOXD11 HRCT1 HRH1 HSDL2 HSPA8 HSPD1 HTR3A ID1 IDH3A IFI44 IFI44L IFRD1 IGFBP5 IGFBP6 IL11RA IL15 IL1R2 IL1RN IL33 IL6 INTS10 IRF9 ITGA3 ITPRIPL2
JMJD6 JUNB KAT2B KAZALD1 KCNE3 KCNJ5 KDM1A KHDRBS2 KIAA0825 KIF18A KLF5 KLHDC7A KLHDC8A KLHL42 KRT23 LAMA5 LAMP1 LCN2 LCN8 LDB3 LDHA LDLR LHX4 LIG4 LINC00113
LINC00336 LINC00486 LINS1 LPCAT3 LRRC58 LRSAM1 MALL MALT1 MAN2B2 MAP3K5 MARCHF7 MC1R MCF2L-AS1 MCIDAS MCOLN1 MCOLN3 MED20 MED21 MEIS1 MEOX1 METTL23 MFGE8 MFHAS1 MFSD2A MIEF1
MILIP MINDY2 MIR200C MIR22HG MIR3175 MIR4279 MIR4492 MIR4515 MIR4530 MIR4657 MIR4734 MIR591 MIR663A MLPH MLX MPP3 MPZL3 MRFAP1L1 MRM3 MRPL34 MRPL37 MRPL45 MRPS23 MSLNL MT2A
MTF2 MYC MYLIP N4BP2 N4BP2L2 NAA16 NACC2 NFAT5 NFIA NIPA2 NIPAL3 NKAPP1 NMU NOP10 NQO2 NR2C2AP NRL NUBPL NUDT9 NUP107 NUP62 NUP85 NUPR1 NUSAP1 OGFOD2
OSBPL1A OSGIN1 OVOL2 PABPC4L PAIP2B PAK4 PALMD PARM1 PBK PCK1 PDE4A PDE6B PDIA4 PDK3 PDZK1 PHKG1 PHLDA1 PIK3IP1 PIK3R3 PIPOX PKM PKN2 PLA2G3 PLAA PLAT
PLCE1 PLCXD1 PLD6 PLEKHA8 PLPP4 PLS3 PLXNB1 PNPLA2 POC5 POGLUT2 POGLUT3 POLR2L POLR3E POP1 POT1 PPARD PPM1D PPM1K PPP2R1A PRAP1 PRKAG2 PRKRA PRKRIP1 PRPSAP1 PRR15L
PSMB3 PSMB7 PTDSS2 PTGFRN PTGS2 PTK6 PTPN6 PXK QKI R3HDM1 RAB38 RAB3GAP2 RAB8A RAD52 RAET1E RANBP2 RAP2B RASAL1 RBM25 RECQL5 RER1 REXO2 RIDA RIGI RIPK4
RMDN3 RMND1 RMRP RNF149 RNF24 RNU4ATAC RPL10A RPL12 RPL23A RPL24 RPRM RPS14 RUFY1 S100A14 SAAL1 SACK1A SAP30 SAP30BP SASS6 SCAMP4 SCGB1D2 SCGB2A1 SCLT1 SDSL SECTM1
SELENBP1 SEMA3B SEMA4B SEPTIN11 SERINC5 SERPINB1 SERTAD2 SETD7 SGMS2 SH2D3A SH3RF2 SHROOM3 SINHCAF SLC19A3 SLC20A1 SLC25A10 SLC25A24 SLC29A1 SLC30A5 SLC31A2 SLC34A2 SLC47A2 SLC5A1 SLC60A2 SLF1
SLIT3 SLPI SMG9 SNF8 SNRPA1 SNRPE SNTB2 SNX14 SNX15 SOAT1 SOD3 SPAG1 SPC24 SPR SPRED2 SPRYD3 SQOR SRSF2 ST3GAL5 ST6GAL2 STAMBP STARD9 STAT2 STK11IP STK17B
STX19 STXBP6 SULT1A2 SULT2B1 SYBU SYNJ2BP SYNJ2BP-COX16 SYT12 TACO1 TAF1C TAF8 TARS1 TBC1D8B TBCD TDG TEF TGFBR2 TGS1 TIGD4 TIPARP TIRAP TLE6 TMEM120A TMEM126B TMEM134
TMEM14C TMEM170A TMEM192 TMEM35B TMEM37 TMEM44 TMEM52 TMEM63A TMEM68 TMPRSS4 TMT1A TMT1B TNFRSF10A TNFRSF11B TNK1 TNS4 TOP3B TP53I13 TP53INP1 TPGS1 TPM4 TPP2 TRAF3IP2-AS1 TRAPPC2L TRAPPC6B
TREX1 TRIL TRIM6 TRIP6 TRMT112 TRPM4 TRPV6 TSC22D4 TSEN2 TTC27 TXNIP U2SURP UACA UBR2 UFM1 UGDH VASN VASP VAX2 VCPKMT VPS18 VPS33A VTI1B WDFY1 WDFY2
WDR81 WFDC21P WWTR1-AS1 YBX3 ZBTB26 ZCCHC3 ZDHHC23 ZFAND4 ZFP36 ZNF148 ZNF155 ZNF182 ZNF211 ZNF225 ZNF230 ZNF331 ZNF436 ZNF449 ZNF484 ZNF502 ZNF530 ZNF594 ZNF628 ZNF702P ZNF718
ZNF76 ZNF771 ZNF785 ZNHIT2 ZW10
